Organism: Homo sapiens
Source: PathWhiz, Enrichment Map gene sets

Genes (80):
- FAU (FAU ubiquitin like and ribosomal protein S30 fusion)
- MARS1 (methionyl-tRNA synthetase 1)
- RACK1 (receptor for activated C kinase 1)
- RPL10 (ribosomal protein L10)
- RPL10A (ribosomal protein L10a)
- RPL11 (ribosomal protein L11)
- RPL12 (ribosomal protein L12)
- RPL13 (ribosomal protein L13)
- RPL13A (ribosomal protein L13a)
- RPL14 (ribosomal protein L14)
- RPL15 (ribosomal protein L15)
- RPL17 (ribosomal protein L17)
- RPL18 (ribosomal protein L18)
- RPL18A (ribosomal protein L18a)
- RPL19 (ribosomal protein L19)
- RPL21 (ribosomal protein L21)
- RPL22 (ribosomal protein L22)
- RPL23 (ribosomal protein L23)
- RPL23A (ribosomal protein L23a)
- RPL24 (ribosomal protein L24)
- RPL26 (ribosomal protein L26)
- RPL27 (ribosomal protein L27)
- RPL27A (ribosomal protein L27a)
- RPL28 (ribosomal protein L28)
- RPL29 (ribosomal protein L29)
- RPL3 (ribosomal protein L3)
- RPL30 (ribosomal protein L30)
- RPL31 (ribosomal protein L31)
- RPL32 (ribosomal protein L32)
- RPL34 (ribosomal protein L34)
- RPL35 (ribosomal protein L35)
- RPL35A (ribosomal protein L35a)
- RPL36 (ribosomal protein L36)
- RPL36A (ribosomal protein L36a)
- RPL37 (ribosomal protein L37)
- RPL37A (ribosomal protein L37a)
- RPL38 (ribosomal protein L38)
- RPL39 (ribosomal protein L39)
- RPL4 (ribosomal protein L4)
- RPL41 (ribosomal protein L41)
- RPL5 (ribosomal protein L5)
- RPL6 (ribosomal protein L6)
- RPL7 (ribosomal protein L7)
- RPL7A (ribosomal protein L7a)
- RPL8 (ribosomal protein L8)
- RPL9P8 (ribosomal protein L9 pseudogene 8)
- RPLP0 (ribosomal protein lateral stalk subunit P0)
- RPLP1 (ribosomal protein lateral stalk subunit P1)
- RPLP2 (ribosomal protein lateral stalk subunit P2)
- RPS10 (ribosomal protein S10)
- RPS11 (ribosomal protein S11)
- RPS12 (ribosomal protein S12)
- RPS13 (ribosomal protein S13)
- RPS14 (ribosomal protein S14)
- RPS15 (ribosomal protein S15)
- RPS15A (ribosomal protein S15a)
- RPS16 (ribosomal protein S16)
- RPS17 (ribosomal protein S17)
- RPS18 (ribosomal protein S18)
- RPS19 (ribosomal protein S19)
- RPS2 (ribosomal protein S2)
- RPS20 (ribosomal protein S20)
- RPS21 (ribosomal protein S21)
- RPS23 (ribosomal protein S23)
- RPS24 (ribosomal protein S24)
- RPS25 (ribosomal protein S25)
- RPS26 (ribosomal protein S26)
- RPS27 (ribosomal protein S27)
- RPS28 (ribosomal protein S28)
- RPS29 (ribosomal protein S29)
- RPS3 (ribosomal protein S3)
- RPS3A (ribosomal protein S3A)
- RPS4X (ribosomal protein S4 X-linked)
- RPS5 (ribosomal protein S5)
- RPS6 (ribosomal protein S6)
- RPS7 (ribosomal protein S7)
- RPS8 (ribosomal protein S8)
- RPS9 (ribosomal protein S9)
- RPSA (ribosomal protein SA)
- UBA52 (ubiquitin A-52 residue ribosomal protein fusion product 1)

Pathway: Protein Synthesis: Methionine
Identifier: PW112933
